intracellularly cAMP-activated cation channel activity
Drosophila melanogaster, Gene Ontology annotations

Enables the transmembrane transfer of a cation by a channel that opens when intracellular cAMP has been bound by the channel complex or one of its constituent parts.

Identifier: GO:0005222
Synonyms: intracellular 3',5' cAMP activated cation channel activity; intracellular 3',5'-cAMP activated cation channel activity; intracellular adenosine 3',5'-cyclophosphate activated cation channel activity; intracellular cAMP activated cation channel activity; intracellular cAMP-activated cation channel activity; intracellular cyclic AMP activated cation channel activity
Parent terms: is a intracellularly cyclic nucleotide-activated monoatomic cation channel activity
Aspect: molecular function
Evidence codes: IBA biological aspect of ancestor

Genes annotated directly (3):
- CG42260 (uncharacterized protein): enables, IBA
- CngA (Cyclic nucleotide-gated ion channel subunit A): enables, IBA
- CngB (Cyclic nucleotide-gated ion channel subunit B): enables, IBA
